# SCRT2 (scratch family transcriptional repressor 2)

Organism: Homo sapiens
Source: TransmiR v3, ChIP-seq

Level 1: binding at a predicted promoter (159):
hsa-mir-9899, hsa-mir-6756, hsa-mir-567, hsa-mir-646, hsa-mir-5692c-2, hsa-mir-4658, hsa-mir-4254, hsa-mir-8075, hsa-mir-7976, hsa-mir-365b, hsa-mir-4796, hsa-mir-1908, hsa-mir-12128, hsa-mir-6737, hsa-mir-16-1, hsa-mir-3621, hsa-mir-6773, hsa-mir-3652, hsa-mir-761, hsa-mir-5704, hsa-mir-320b-1, hsa-mir-1291, hsa-mir-4784, hsa-mir-6728, hsa-mir-5587,
hsa-mir-4731, hsa-mir-339, hsa-mir-449c, hsa-mir-1247, hsa-mir-6887, hsa-mir-26b, hsa-mir-27b, hsa-mir-6751, hsa-mir-568, hsa-mir-149, hsa-mir-3192, hsa-mir-6089-1, hsa-mir-6719, hsa-mir-23b, hsa-mir-3613, hsa-mir-4429, hsa-mir-4724, hsa-mir-6740, hsa-mir-12135, hsa-mir-3684, hsa-mir-658, hsa-mir-3143, hsa-mir-3202-1, hsa-mir-3134, hsa-mir-3193,
hsa-mir-4690, hsa-mir-5690, hsa-mir-3191, hsa-mir-4753, hsa-mir-10399, hsa-mir-4466, hsa-mir-1304, hsa-mir-1273c, hsa-mir-6745, hsa-mir-4706, hsa-mir-10398, hsa-mir-449b, hsa-mir-3614, hsa-mir-6505, hsa-mir-7974, hsa-mir-1284, hsa-mir-6825, hsa-mir-6077, hsa-mir-504, hsa-mir-3178, hsa-mir-4642, hsa-mir-3925, hsa-mir-9851, hsa-mir-1227, hsa-mir-3128,
hsa-mir-4758, hsa-mir-1200, hsa-mir-3941, hsa-mir-6081, hsa-mir-548b, hsa-mir-8076, hsa-mir-3183, hsa-mir-3618, hsa-mir-4287, hsa-mir-5087, hsa-mir-7973-2, hsa-mir-628, hsa-mir-3138, hsa-mir-760, hsa-mir-3665, hsa-mir-483, hsa-mir-6797, hsa-mir-548v, hsa-mir-4734, hsa-mir-7156, hsa-mir-4775, hsa-mir-6768, hsa-mir-4736, hsa-mir-614, hsa-mir-4726,
hsa-mir-4671, hsa-mir-3176, hsa-mir-3609, hsa-mir-15a, hsa-mir-6789, hsa-mir-634, hsa-mir-605, hsa-mir-6793, hsa-mir-5004, hsa-mir-491, hsa-mir-5186, hsa-mir-142, hsa-mir-563, hsa-mir-7152, hsa-mir-12136, hsa-mir-3198-1, hsa-mir-4779, hsa-mir-8072, hsa-mir-12130, hsa-mir-1306, hsa-mir-449a, hsa-mir-330, hsa-mir-4725, hsa-mir-3675, hsa-mir-7705,
hsa-mir-3651, hsa-mir-548e, hsa-mir-1257, hsa-mir-5572, hsa-mir-6758, hsa-mir-10522, hsa-mir-3919, hsa-mir-4676, hsa-mir-4269, hsa-mir-1226, hsa-mir-4794, hsa-mir-4455, hsa-mir-24-1, hsa-mir-6829, hsa-mir-1292, hsa-mir-4793, hsa-mir-324, hsa-mir-638, hsa-mir-615, hsa-mir-1296, hsa-mir-6787, hsa-mir-4709, hsa-mir-4748, hsa-mir-4486, hsa-mir-7114,
hsa-mir-138-1, hsa-mir-4517, hsa-mir-4638, hsa-mir-378a, hsa-mir-607, hsa-mir-4444-1, hsa-mir-1248, hsa-mir-6800, hsa-mir-5187

Level 2: binding at a promoter supported by high-throughput data (69):
- hsa-mir-106b
- hsa-mir-1199
- hsa-mir-1255b-2
- hsa-mir-1276
- hsa-mir-1282
- hsa-mir-1322
- hsa-mir-186
- hsa-mir-224
- hsa-mir-2278
- hsa-mir-25
- hsa-mir-3121
- hsa-mir-3620
- hsa-mir-3654
- hsa-mir-3655
- hsa-mir-3656
- hsa-mir-3666
- hsa-mir-3677
- hsa-mir-4308
- hsa-mir-4422
- hsa-mir-4451
- hsa-mir-4473
- hsa-mir-4474
- hsa-mir-4499
- hsa-mir-4512
- hsa-mir-4515
- hsa-mir-452
- hsa-mir-4633
- hsa-mir-4664
- hsa-mir-4666a
- hsa-mir-4699
- hsa-mir-4728
- hsa-mir-4781
- hsa-mir-4795
- hsa-mir-4797
- hsa-mir-4804
- hsa-mir-499a
- hsa-mir-5001
- hsa-mir-5006
- hsa-mir-544b
- hsa-mir-548d-1
- hsa-mir-548k
- hsa-mir-548l
- hsa-mir-551a
- hsa-mir-551b
- hsa-mir-554
- hsa-mir-5588
- hsa-mir-559
- hsa-mir-561
- hsa-mir-562
- hsa-mir-5682
- hsa-mir-582
- hsa-mir-589
- hsa-mir-603
- hsa-mir-623
- hsa-mir-630
- hsa-mir-659
- hsa-mir-6735
- hsa-mir-6746
- hsa-mir-6749
- hsa-mir-6750
- hsa-mir-6783
- hsa-mir-6812
- hsa-mir-6831
- hsa-mir-6854
- hsa-mir-6866
- hsa-mir-6889
- hsa-mir-887
- hsa-mir-93
- hsa-mir-940
